Organism: Homo sapiens
Source: DSigDB
Evidence: ChEMBL activity

Targets (9):
- AKR1B10 (aldo-keto reductase family 1 member B10)
- CYP2C19 (cytochrome P450 family 2 subfamily C member 19)
- CYP2C9 (cytochrome P450 family 2 subfamily C member 9)
- CYP2D6 (cytochrome P450 family 2 subfamily D member 6 (gene/pseudogene))
- CYP3A4 (cytochrome P450 family 3 subfamily A member 4)
- PPARG (peroxisome proliferator activated receptor gamma)
- PRKCA (protein kinase C alpha)
- PRKCB (protein kinase C beta)
- PRKCD (protein kinase C delta)

Compound: GLYCYRRHETINIC ACID
